Organism: Sus scrofa
Source: Gene Ontology annotations
Aspect: biological process
Evidence codes: IBA biological aspect of ancestor; IEA electronic annotation

Genes annotated directly (3):
- CERT1 (ceramide transporter 1): involved in, IBA; IEA
- PLEKHA8 (pleckstrin homology domain containing A8): involved in, IBA; IEA
- SGPP1 (sphingosine-1-phosphate phosphatase 1): involved in, IEA

GO term: ER to Golgi ceramide transport
The directed movement of a ceramide from the endoplasmic reticulum (ER) to the Golgi. Ceramides are a class of lipid composed of sphingosine linked to a fatty acid.
Identifier: GO:0035621
Synonyms: endoplasmic reticulum to Golgi ceramide transport; ER to Golgi ceramide translocation; non-vesicular ceramide trafficking
Parent terms: is a intracellular lipid transport; is a ceramide transport
